# alpha-1,2-mannosyltransferase activity

Organism: Macaca mulatta
Source: Gene Ontology annotations
Aspect: molecular function
Evidence codes: IBA biological aspect of ancestor

Catalysis of the transfer of a mannose residue to an oligosaccharide, forming an alpha-(1->2) linkage.

Genes annotated directly (3):
- ALG9 (ALG9 alpha-1,2-mannosyltransferase): enables, IBA
- PIGB (phosphatidylinositol glycan anchor biosynthesis class B): enables, IBA
- PIGZ (phosphatidylinositol glycan anchor biosynthesis class Z): enables, IBA

Further genes annotated to more specific terms (1):
- ALG11 (ALG11 alpha-1,2-mannosyltransferase)

Identifier: GO:0000026
Parent terms: is a mannosyltransferase activity
Child terms with annotated genes: GDP-Man:Man(3)GlcNAc(2)-PP-Dol alpha-1,2-mannosyltransferase activity (1); dol-P-Man:Man(2)GlcN-acyl-PI alpha-1,2-mannosyltransferase activity (1); dol-P-Man:Man(3)GlcN-acyl-PI alpha-1,2-mannosyltransferase activity (1)
